Organism: Homo sapiens
Source: Enrichr library BioPlex 2017
Set type: proteins that physically interact with the named protein or belong to its complex
Resource: http://bioplex.hms.harvard.edu/

Genes (10):
- MMP10 (matrix metallopeptidase 10)
- CLDND1 (claudin domain containing 1)
- GINM1 (glycosylated integral membrane protein 1)
- CDCP1 (CUB domain containing protein 1)
- CLU (clusterin)
- CDC50B (cell division cycle 50 P4-ATPase accessory subunit B)
- CD1B (CD1b molecule)
- UST (uronyl 2-sulfotransferase)
- PLAUR (plasminogen activator, urokinase receptor)
- OCLN (occludin)

Gene list: MAN1A1
